positive regulation of progesterone secretion
Rattus norvegicus, Gene Ontology annotations

Any process that activates or increases the frequency, rate or extent of progesterone secretion.

Identifier: GO:2000872
Parent terms: is a positive regulation of female gonad development; is a positive regulation of steroid hormone secretion; is a regulation of progesterone secretion
Regulates: positively regulates progesterone secretion
Aspect: biological process
Evidence codes: IDA direct assay; IMP mutant phenotype

Genes annotated directly (3):
- Runx1 (RUNX family transcription factor 1): involved in, IMP PMID:16675540
- Mfn2 (mitofusin 2): involved in, IMP PMID:25120590
- Retn (resistin): involved in, IDA PMID:21239528
